SB-736302
Homo sapiens, DSigDB

Evidence: kinase inhibitor profiling, GSK panel

Targets (3):
- PRKCH (protein kinase C eta): 11.23% of control activity at 1uM
- RPS6KA2 (ribosomal protein S6 kinase A2): 9.14% of control activity at 1uM
- RPS6KB1 (ribosomal protein S6 kinase B1): 11.21% of control activity at 1uM
